Phenotype: increased b-wave latency
Species: Mus musculus
Database: Mouse Genome Informatics, Mammalian Phenotype annotations of single-gene genotypes
Description: increase in the time from onset of stimulus to beginning of the b-wave
Identifier: MP:0012153
Synonyms: prolonged b-wave latency
Parent terms: is a abnormal b-wave latency

Genes whose perturbation gives this phenotype (2):
- Kl (klotho): Kl<kl>/Kl<kl> PMID:24045987
- Bsg (basigin): Bsg<tm1Tmu>/Bsg<tm1Tmu> PMID:10967074
